GO0060058 positive regulation of apoptotic process involved in mammary gland involution
Homo sapiens, miEAA, miRWalk GO mature

microRNAs (28):
- hsa-miR-125b-5p
- hsa-miR-122-5p
- hsa-let-7g-5p
- hsa-miR-27b-3p
- hsa-miR-128-3p
- hsa-miR-155-5p
- hsa-miR-1-3p
- hsa-miR-192-5p
- hsa-miR-10b-5p
- hsa-miR-30a-5p
- hsa-miR-365a-3p
- hsa-miR-16-5p
- hsa-miR-148b-3p
- hsa-miR-215-5p
- hsa-miR-484
- hsa-miR-615-3p
- hsa-miR-455-3p
- hsa-miR-34a-5p
- hsa-let-7a-5p
- hsa-miR-296-3p
- hsa-miR-296-5p
- hsa-miR-18a-5p
- hsa-miR-15b-5p
- hsa-miR-423-5p
- hsa-miR-124-3p
- hsa-miR-504-5p
- hsa-miR-24-3p
- hsa-miR-320a-3p
